Phenotype: budding pattern: abnormal
Species: Saccharomyces cerevisiae S288C
Database: Saccharomyces Genome Database phenotype annotations
Description: The pattern with which buds emerge from a mother cell.
Child terms with annotated genes: budding pattern: abnormal (hydroxyurea) (5); budding pattern: abnormal (glucitol) (2); budding pattern: abnormal (glucose) (3); budding pattern: abnormal (sodium chloride) (2); budding pattern: abnormal (galactose) (1)

Genes whose perturbation gives this phenotype (145):
- SIN4 (Sin4p): null, homozygous diploid, systematic mutation set, 50% of cells exhibit unipolar budding pattern; 50% of cells exhibit bipolar budding pattern PMID:11452010
- NOT5 (CCR4-NOT core subunit NOT5): null, homozygous diploid, systematic mutation set, >50% of cells exhibited random budding pattern PMID:11452010
- RPS27B (40S ribosomal protein eS27 RPS27B): null, homozygous diploid, systematic mutation set, >50% of cells exhibited random budding pattern PMID:11452010
- BUD30 (Dubious open reading frame; unlikely to encode a functional protein, based on available experimental and comparative sequence data; not conserved in closely related Saccharomyces species; 96% of ORF overlaps the verified gene RPC53; diploid mutant displays a weak budding pattern phenotype in a systematic assay): null, homozygous diploid, systematic mutation set, 45% of cells exhibit random budding pattern; 10% of cells exhibit unipolar budding pattern PMID:11452010
- BUD20 (Bud20p): null, homozygous diploid, systematic mutation set, >50% of cells exhibited random budding pattern PMID:11452010
- BUD5 (Ras family guanine nucleotide exchange factor BUD5): null, classical genetics, increased random budding pattern in a MATa haploid PMID:7990931
- CTK1 (cyclin-dependent serine/threonine protein kinase CTK1): null, homozygous diploid, systematic mutation set, >50% of cells exhibited random budding pattern PMID:11452010
- RPS0B (40S ribosomal protein uS2 RPS0B): null, homozygous diploid, systematic mutation set, >50% of cells exhibited random budding pattern PMID:11452010
- RAD6 (E2 ubiquitin-conjugating protein RAD6): null, homozygous diploid, systematic mutation set, >50% of cells exhibited random budding pattern PMID:11452010
- THO2 (Tho2p): null, homozygous diploid, systematic mutation set, >50% of cells exhibited random budding pattern PMID:11452010
- RPS1B (40S ribosomal protein eS1 RPS1B): null, homozygous diploid, systematic mutation set, <50% of cells exhibit random budding pattern PMID:11452010
- EDE1 (Ede1p): null, homozygous diploid, exhibit random budding pattern, compared to bipolar budding observed in wt; haploid axial budding is PMID:10954428; null, homozygous diploid, systematic mutation set, >50% of cells exhibited random budding pattern PMID:11452010
- CBK1 (serine/threonine protein kinase CBK1): null, classical genetics, random budding pattern, as opposed to the bipolar budding pattern observed in W303 haploids PMID:10970846; null, classical genetics, random budding pattern; phenotype observed in native W303 background (bud4), but not in W303 BUD4+ PMID:15947194; null, homozygous diploid, random budding pattern; phenotype observed in both native W303 background (bud4) and W303 BUD4+ PMID:15947194
- VPS45 (Vps45p): null, homozygous diploid, systematic mutation set, <20% of cells exhibit random budding pattern; <20% of cells exhibit unipolar budding pattern PMID:11452010
- DIE2 (dolichyl-P-Glc:Glc(2)Man(9)GlcNAc(2)-PP-dolichol alpha-1,2- glucosyltransferase): null, homozygous diploid, systematic mutation set, unipolar budding pattern PMID:11452010
- CLC1 (clathrin light chain CLC1): null, homozygous diploid, systematic mutation set, >50% of cells exhibited random budding pattern PMID:11452010
- OPY2 (Opy2p): null, classical genetics, medium lacking glucose, distal-unipolar budding defect under filamentous growth-inducing conditions; cells display increased PMID:22904036
- YPS7 (putative aspartic endopeptidase): null, homozygous diploid, systematic mutation set, 30% of cells exhibit random budding pattern PMID:11452010
- SET1 (histone methyltransferase SET1): null, classical genetics, multiple buds PMID:9398665
- CCW12 (Ccw12p): null, homozygous diploid, systematic mutation set, 40% of cells exhibit random budding pattern PMID:11452010
- YKE2 (tubulin-binding prefolding complex subunit YKE2): null, homozygous diploid, systematic mutation set, >50% of cells exhibited random budding pattern PMID:11452010
- CCR4 (CCR4-NOT core exoribonuclease subunit CCR4): null, homozygous diploid, systematic mutation set, >50% of cells exhibited random budding pattern PMID:11452010
- RPS30A (40S ribosomal protein eS30 RPS30A): null, homozygous diploid, systematic mutation set, <30% of cells exhibit random budding pattern PMID:11452010
- CDC42 (Rho family GTPase CDC42): conditional, classical genetics, permissive temperature (23°C), predominantly displayed random bud-site selection pattern as opposed to normal axial bud-site select PMID:9178507; conditional, heterozygous diploid, temperature (23°C), increase in random bud-site selection and decrease in normal bipolar pattern PMID:9178507; conditional, homozygous diploid, permissive temperature (23°C), larger increase in random bud-site selection compared to heterozygote, indicating that expression le PMID:9178507; 1 more
- RPS17A (40S ribosomal protein eS17 RPS17A): null, homozygous diploid, systematic mutation set, >50% of cells exhibited random budding pattern PMID:11452010
- RVS167 (amphiphysin): null, homozygous diploid, systematic mutation set, >50% of cells exhibited random budding pattern PMID:11452010
- ERG4 (delta(24(24(1)))-sterol reductase): null, homozygous diploid, systematic mutation set, 30% of cells exhibit random budding pattern; 20% of cells exhibit unipolar budding pattern PMID:11452010
- RPL7A (60S ribosomal protein uL30 RPL7A): null, homozygous diploid, systematic mutation set, >50% of cells exhibited random budding pattern PMID:11452010
- RVS161 (amphiphysin-like protein RVS161): null, homozygous diploid, systematic mutation set, >50% of cells exhibited random budding pattern PMID:11452010
- RPS18B (40S ribosomal protein uS13 RPS18B): null, homozygous diploid, systematic mutation set, <30% of cells exhibit random budding pattern PMID:11452010
- VMA5 (H(+)-transporting V1 sector ATPase subunit C): null, homozygous diploid, systematic mutation set, >50% of cells exhibited random budding pattern PMID:11452010
- FKS1 (1,3-beta-D-glucan synthase): null, homozygous diploid, systematic mutation set, >50% of cells exhibited random budding pattern PMID:11452010
- CYC8 (transcription regulator CYC8): null, homozygous diploid, systematic mutation set, >50% of cells exhibited random budding pattern PMID:11452010
- NEM1 (Nem1-Spo7 phosphatase catalytic subunit NEM1): null, homozygous diploid, systematic mutation set, >50% of cells exhibited random budding pattern PMID:11452010
- PTC1 (type 2C protein phosphatase PTC1): null, classical genetics, random haploid budding pattern PMID:16973600
- GAS1 (1,3-beta-glucanosyltransferase GAS1): null, homozygous diploid, systematic mutation set, >50% of cells exhibited random budding pattern PMID:11452010
- RPB4 (DNA-directed RNA polymerase II subunit RPB4): null, homozygous diploid, systematic mutation set, 30% of cells exhibit unipolar budding pattern; few cells exhibit random budding pattern PMID:11452010
- RAX2 (Rax2p): null, homozygous diploid, systematic mutation set, axial-like budding pattern PMID:11452010
- ZUO1 (zuotin): null, homozygous diploid, systematic mutation set, <50% of cells exhibit unipolar budding pattern PMID:11452010
- CYK3 (Cyk3p): null, classical genetics, Less proximal bud-site selection; more distal and more equatorial, but still mostly proximal PMID:34347092
- BUD14 (protein phosphatase regulator BUD14): null, homozygous diploid, systematic mutation set, >50% of cells exhibited random budding pattern PMID:11452010
- CAX4 (dolichyldiphosphatase): null, classical genetics, increased random budding pattern, rather than budding axially PMID:11452010; null, homozygous diploid, systematic mutation set, >50% of cells exhibited random budding pattern PMID:11452010
- SNC2 (SNAP receptor SNC2): null, homozygous diploid, systematic mutation set, 50% of cells exhibited random budding pattern PMID:11452010
- NPL3 (mRNA-binding protein NPL3): null, homozygous diploid, systematic mutation set, >50% of cells exhibited random budding pattern PMID:11452010
- YGR151C: null, classical genetics, increased random budding pattern, rather than budding axially PMID:11452010; null, homozygous diploid, systematic mutation set, >50% of cells exhibited random budding pattern PMID:11452010
- YOR300W: null, homozygous diploid, systematic mutation set, axial-like budding pattern PMID:11452010
- ALG6 (dolichyl-P-Glc:Man(9)GlcNAc(2)-PP-dolichol alpha-1,3-glucosyltransferase): null, homozygous diploid, systematic mutation set, unipolar budding pattern PMID:11452010
- PRS3 (ribose phosphate diphosphokinase subunit PRS3): null, homozygous diploid, systematic mutation set, >50% of cells exhibited random budding pattern PMID:11452010
- BUD26 (Dubious open reading frame; unlikely to encode a functional protein, based on available experimental and comparative sequence data; not conserved in closely related Saccharomyces species; 1% of ORF overlaps the verified gene SNU56; diploid mutant displays a weak budding pattern phenotype in a systematic assay): null, homozygous diploid, systematic mutation set, 40% of cells exhibit random budding pattern PMID:11452010
- ERG28 (Erg28p): null, homozygous diploid, systematic mutation set, >50% of cells exhibited random budding pattern PMID:11452010
- MDM20 (Mdm20p): null, homozygous diploid, systematic mutation set, >50% of cells exhibited random budding pattern PMID:11452010
- RPS29A (40S ribosomal protein uS14 RPS29A): null, homozygous diploid, systematic mutation set, <30% of cells exhibit random budding pattern PMID:11452010
- BUD25 (Bud25p): null, homozygous diploid, systematic mutation set, <50% of cells exhibit random budding pattern PMID:11452010
- TUP1 (chromatin-silencing transcriptional regulator TUP1): null, homozygous diploid, systematic mutation set, >50% of cells exhibited random budding pattern PMID:11452010
- BNR1 (formin BNR1): null, classical genetics, random budding pattern in a haploid PMID:9184220
- HEM14 (oxygen-dependent protoporphyrinogen oxidase): null, homozygous diploid, systematic mutation set, >50% of cells exhibited random budding pattern PMID:11452010
- CAP1 (Cap1p): null, homozygous diploid, systematic mutation set, >50% of cells exhibited random budding pattern PMID:11452010
- NAT3 (peptide alpha-N-acetyltransferase complex B subunit NAT3): null, homozygous diploid, systematic mutation set, >50% of cells exhibited random budding pattern PMID:11452010
- HCR1 (translation initiation factor eIF3 core subunit j): null, homozygous diploid, systematic mutation set, >50% of cells exhibited random budding pattern PMID:11452010
- IST3 (U2 snRNP complex subunit IST3): null, homozygous diploid, systematic mutation set, unipolar budding pattern PMID:11452010
- RPL14A (60S ribosomal protein eL14 RPL14A): null, homozygous diploid, systematic mutation set, >50% of cells exhibited random budding pattern PMID:11452010
- APM4 (Apm4p): null, classical genetics, increased random budding pattern PMID:24460703
- BUD19 (Dubious open reading frame; unlikely to encode a functional protein, based on available experimental and comparative sequence data; not conserved in closely related Saccharomyces species; 88% of ORF overlaps the verified gene RPL39; diploid mutant displays a weak budding pattern phenotype in a systematic assay): null, homozygous diploid, systematic mutation set, >50% of cells exhibited random budding pattern PMID:11452010
- BUD13 (Bud13p): null, homozygous diploid, systematic mutation set, unipolar budding pattern PMID:11452010
- VPS34 (phosphatidylinositol 3-kinase VPS34): null, homozygous diploid, systematic mutation set, >50% of cells exhibited random budding pattern PMID:11452010
- RRP14 (ribosome biosynthesis protein RRP14): null, classical genetics, random or bipolar budding instead of axial PMID:17804645
- TOP3 (DNA topoisomerase 3): null, homozygous diploid, systematic mutation set, 40% of cells exhibit random budding pattern PMID:11452010
- SPA2 (Spa2p): null, classical genetics, weak defect where cells bud > 90 degrees from the old bud site, rather than axially; 3-15% PMID:2647769; null, homozygous diploid, mother cells exhibit a random budding pattern PMID:2647769; null, homozygous diploid, random rather than bipolar budding PMID:9443897; 1 more
- SPO7 (Nem1-Spo7 phosphatase regulatory subunit SPO7): null, homozygous diploid, systematic mutation set, >50% of cells exhibited random budding pattern PMID:11452010
- BUD22 (Bud22p): null, homozygous diploid, systematic mutation set, >50% of cells exhibited random budding pattern PMID:11452010
- BUD16 (putative pyridoxal kinase BUD16): null, homozygous diploid, systematic mutation set, >50% of cells exhibited random budding pattern PMID:11452010
- PMT4 (dolichyl-phosphate-mannose-protein mannosyltransferase): null, classical genetics, haploid daughter cells exhibit a bipolar budding pattern for the first bud, and thereafter exhibit n PMID:10366591
- GUP1 (O-acyltransferase): null, homozygous diploid, systematic mutation set, >50% of cells exhibited random budding pattern PMID:11452010
- BUD8 (Bud8p): null, homozygous diploid, systematic mutation set, unipolar budding pattern PMID:11452010
- ELO2 (fatty acid elongase ELO2): null, homozygous diploid, systematic mutation set, 23% of cells exhibit unipolar budding pattern; 7% of cells exhibit random budding pattern PMID:11452010
- POP2 (CCR4-NOT core DEDD family RNase subunit POP2): null, homozygous diploid, systematic mutation set, >50% of cells exhibited random budding pattern PMID:11452010
- MAP1 (methionine aminopeptidase MAP1): null, homozygous diploid, systematic mutation set, >50% of cells exhibited random budding pattern PMID:11452010
- MNN2 (alpha-1,2-mannosyltransferase MNN2): null, homozygous diploid, systematic mutation set, 30% of cells exhibit random budding pattern PMID:11452010
- PEP3 (tethering complex subunit PEP3): null, homozygous diploid, systematic mutation set, >50% of cells exhibited random budding pattern PMID:11452010
- SWA2 (auxilin-like protein SWA2): null, homozygous diploid, systematic mutation set, 50% of cells exhibited random budding pattern PMID:11452010
- ATP14 (F1F0 ATP synthase subunit h): null, homozygous diploid, systematic mutation set, >50% of cells exhibited random budding pattern PMID:11452010
- BUD23 (18S rRNA (guanine1575-N7)-methyltransferase): null, homozygous diploid, systematic mutation set, >50% of cells exhibited random budding pattern PMID:11452010
- BUD2 (GTPase-activating protein BUD2): reduction of function, homozygous diploid, increased random budding pattern in an a/alpha diploid PMID:2065354; null, classical genetics, increased random budding pattern, rather than budding axially PMID:11452010; null, homozygous diploid, systematic mutation set, >50% of cells exhibited random budding pattern PMID:11452010
- NSR1 (Nsr1p): null, homozygous diploid, systematic mutation set, >50% of cells exhibited random budding pattern PMID:11452010
- PAP2 (non-canonical poly(A) polymerase PAP2): null, homozygous diploid, systematic mutation set, 20% of cells exhibit unipolar or random budding pattern PMID:11452010
- ILM1 (Ilm1p): null, homozygous diploid, systematic mutation set, 50% of cells exhibited random budding pattern PMID:11452010
- RIB4 (lumazine synthase RIB4): null, homozygous diploid, systematic mutation set, >50% of cells exhibited random budding pattern PMID:11452010
- RPL39 (60S ribosomal protein eL39 RPL39): null, homozygous diploid, systematic mutation set, >50% of cells exhibited random budding pattern PMID:11452010
- LAS21 (mannose-ethanolamine phosphotransferase LAS21): null, homozygous diploid, systematic mutation set, >50% of cells exhibited random budding pattern PMID:11452010
- BEM4 (Bem4p): null, classical genetics, increased random, unipolar and bipolar budding patterns, rather than budding axially PMID:11452010; null, homozygous diploid, systematic mutation set, >50% of cells exhibited random budding pattern PMID:11452010
- RPS28B (40S ribosomal protein eS28 RPS28B): null, homozygous diploid, systematic mutation set, <50% of cells exhibit random budding pattern PMID:11452010
- VMA3 (H(+)-transporting V0 sector ATPase subunit c): null, homozygous diploid, systematic mutation set, <50% of cells exhibit random budding pattern PMID:11452010
- HMO1 (Hmo1p): null, homozygous diploid, systematic mutation set, >50% of cells exhibited random budding pattern PMID:11452010
- VPS54 (Vps54p): null, homozygous diploid, systematic mutation set, <50% of cells exhibit random budding pattern PMID:11452010
- RSR1 (Ras family GTPase RSR1): dominant negative, heterozygous diploid, random budding pattern rather than the bipolar budding observed in wt PMID:1547504; reduction of function, homozygous diploid, increased random budding pattern in an a/alpha diploid PMID:2065354; null, classical genetics, increased random budding pattern, rather than budding axially PMID:11452010; 1 more
- KRE6 (beta-glucan synthesis-associated protein KRE6): null, homozygous diploid, systematic mutation set, <50% of cells exhibit random budding pattern PMID:11452010
- RAX1 (Rax1p): null, homozygous diploid, systematic mutation set, axial-like budding pattern PMID:11452010
- OST3 (dolichyl-diphosphooligosaccharide--protein glycotransferase OST3): null, homozygous diploid, systematic mutation set, >50% of cells exhibited random budding pattern PMID:11452010
- RAI1 (decapping nuclease): null, homozygous diploid, systematic mutation set, >50% of cells exhibited random budding pattern PMID:11452010
- BUD31 (U2 snRNP complex subunit BUD31): null, homozygous diploid, systematic mutation set, 50% of cells exhibit random budding pattern; few cells exhibit unipolar budding pattern PMID:11452010
- LSM1 (Lsm1p): null, homozygous diploid, systematic mutation set, >50% of cells exhibited random budding pattern PMID:11452010
- ELO3 (fatty acid elongase ELO3): null, classical genetics, increased random, unipolar and bipolar budding patterns, rather than budding axially PMID:11452010; null, homozygous diploid, systematic mutation set, >50% of cells exhibited random budding pattern PMID:11452010
- ALG8 (dolichyl-P-Glc:Glc1Man(9)GlcNAc(2)-PP-dolichol alpha-1,3-glucosyltransferase): null, homozygous diploid, systematic mutation set, unipolar budding pattern PMID:11452010
- RPL22A (60S ribosomal protein eL22 RPL22A): null, homozygous diploid, systematic mutation set, >50% of cells exhibited random budding pattern PMID:11452010
- ACE2 (DNA-binding transcription factor ACE2): null, classical genetics, cells exhibit bipolar budding pattern as opposed to axial; phenotype observed in native W303 backgro PMID:15947194
- BUD32 (serine/threonine protein kinase BUD32): null, homozygous diploid, systematic mutation set, 50% of cells exhibited random budding pattern PMID:11452010
- BUD17 (putative pyridoxal kinase BUD17): null, homozygous diploid, systematic mutation set, >50% of cells exhibited random budding pattern PMID:11452010
- BUD9 (Bud9p): null, homozygous diploid, systematic mutation set, unipolar budding pattern PMID:11452010
- PER1 (Per1p): null, homozygous diploid, systematic mutation set, >50% of cells exhibited random budding pattern PMID:11452010
- ALG5 (dolichyl-phosphate beta-glucosyltransferase): null, homozygous diploid, systematic mutation set, unipolar budding pattern PMID:11452010
- BNI1 (formin BNI1): null, homozygous diploid, systematic mutation set, >50% of cells exhibited random budding pattern PMID:11452010
- BUD21 (Bud21p): null, homozygous diploid, systematic mutation set, >50% of cells exhibited random budding pattern PMID:11452010
- STE20 (mitogen-activated protein kinase kinase kinase kinase STE20): null, homozygous diploid, systematic mutation set, unipolar budding pattern PMID:11452010
- BUD7 (exomer complex subunit): null, homozygous diploid, systematic mutation set, axial-like budding pattern PMID:11452010
- RPL12B (60S ribosomal protein uL11 RPL12B): null, homozygous diploid, systematic mutation set, <30% of cells exhibit random budding pattern PMID:11452010
- STO1 (Sto1p): null, homozygous diploid, systematic mutation set, 43% of cells exhibit unipolar budding pattern PMID:11452010
- BUD27 (prefoldin-like protein): null, homozygous diploid, systematic mutation set, 40% of cells exhibit random budding pattern PMID:11452010
- CTK3 (Ctk3p): null, homozygous diploid, systematic mutation set, 20% of cells exhibit random budding pattern; few cells exhibit unipolar budding pattern PMID:11452010
- HOF1 (formin-binding protein HOF1): null, classical genetics, Less proximal bud-site selection; more distal and more equatorial, but still mostly proximal PMID:34347092
- ECM9 (Ecm9p): null, classical genetics, YPD | sorbitol (0.5M), mutant cells did not separate during cell division but rather formed non-invasive pseudohyphae PMID:39415825
- RPS7A (40S ribosomal protein eS7 RPS7A): null, homozygous diploid, systematic mutation set, >50% of cells exhibited random budding pattern PMID:11452010
- BST1 (Bst1p): null, homozygous diploid, systematic mutation set, >50% of cells exhibited random budding pattern PMID:11452010
- VAC7 (Vac7p): null, homozygous diploid, systematic mutation set, >50% of cells exhibited random budding pattern PMID:11452010
- LSM6 (U4/U6-U5 snRNP complex subunit LSM6): null, homozygous diploid, systematic mutation set, unipolar budding pattern PMID:11452010
- DOP1 (Dop1p): overexpression, classical genetics, budding pattern of pear-shaped cells is abnormal PMID:10931277
- YPT31 (Rab family GTPase YPT31): null, homozygous diploid, systematic mutation set, >50% of cells exhibited random budding pattern PMID:11452010
- THP1 (Thp1p): null, homozygous diploid, systematic mutation set, <40% of cells exhibit random budding pattern PMID:11452010
- SHS1 (septin SHS1): null, classical genetics, Less proximal bud-site selection; more distal and more equatorial, but still mostly proximal PMID:34347092
- RPL27A (60S ribosomal protein eL27 RPL27A): null, homozygous diploid, systematic mutation set, <40% of cells exhibit random budding pattern PMID:11452010
- END3 (End3p): null, homozygous diploid, systematic mutation set, >50% of cells exhibited random budding pattern PMID:11452010
- BUD6 (formin-mediated actin nucleation enhancer): null, homozygous diploid, systematic mutation set, >50% of cells exhibited random budding pattern PMID:11452010
- BUD28 (Dubious open reading frame; unlikely to encode a functional protein, based on available experimental and comparative sequence data; not conserved in closely related Saccharomyces species; 98% of ORF overlaps the verified gene RPL22A; diploid mutant displays a weak budding pattern phenotype in a systematic assay): null, homozygous diploid, systematic mutation set, <50% of cells exhibit random budding pattern; 15% of cells exhibit unipolar budding pattern PMID:11452010
- PMT2 (dolichyl-phosphate-mannose-protein mannosyltransferase PMT2): null, homozygous diploid, systematic mutation set, >50% of cells exhibited random budding pattern PMID:11452010
- SLG1 (Slg1p): null, homozygous diploid, systematic mutation set, <20% of cells exhibit random budding pattern PMID:11452010
- VAM3 (SNAP receptor VAM3): null, homozygous diploid, systematic mutation set, >50% of cells exhibited random budding pattern PMID:11452010
- SLA1 (cytoskeletal protein-binding protein SLA1): null, homozygous diploid, systematic mutation set, >50% of cells exhibited random budding pattern PMID:11452010
- ISY1 (Isy1p): null, homozygous diploid, systematic mutation set, axial-like budding pattern PMID:11452010
- SEC22 (SNAP receptor SEC22): null, homozygous diploid, systematic mutation set, 15% of cells exhibit random budding pattern PMID:11452010
- PRO1 (glutamate 5-kinase): null, homozygous diploid, systematic mutation set, 50% of cells exhibited random budding pattern PMID:11452010
- ROM2 (Rho family guanine nucleotide exchange factor ROM2): null, homozygous diploid, systematic mutation set, >50% of cells exhibited random budding pattern PMID:11452010
- SFP1 (zinc-coordinating transcription factor SFP1): null, homozygous diploid, systematic mutation set, >50% of cells exhibited random budding pattern PMID:11452010
- LOC1 (Loc1p): null, homozygous diploid, systematic mutation set, >50% of cells exhibited random budding pattern PMID:11452010
- BNI5 (Bni5p): null, classical genetics, Less proximal bud-site selection; more distal and more equatorial, but still mostly proximal PMID:34347092
- BUD3 (Bud3p): null, classical genetics, Almost absent proximal bud-site selection; predominantly distal and also more equatorial PMID:34347092
- ERG3 (C-5 sterol desaturase): null, homozygous diploid, systematic mutation set, 40% of cells exhibit unipolar budding pattern PMID:11452010

Further genes annotated to more specific terms (4):
- HOG1 (mitogen-activated protein kinase HOG1)
- PBS2 (mitogen-activated protein kinase kinase PBS2)
- SHE4 (She4p)
- SRV2 (adenylate cyclase-binding protein)
